Organism: Caenorhabditis elegans
Source: WormBase phenotype annotations

Genes whose perturbation gives this phenotype (4):
- calu-1 (EF-hand domain-containing protein;Reticulocalbin-3): (RNAi) WBPaper00035135
- mir-240 (ncRNA): (allele) WBPaper00041724
- mir-786 (ncRNA): (allele) WBPaper00041724
- mir-8203 (ncRNA): (allele) WBPaper00041724

Phenotype: intestinal contractions variant
Any variations in the contraction of the enteric muscles that are involved in defecation motor program compared to control.
Identifier: WBPhenotype:0000994
Parent terms: is a defecation contraction variant
